Organism: Mus musculus
Source: Gene Ontology annotations
Aspect: biological process
Evidence codes: IDA direct assay; IEA electronic annotation; IGI genetic interaction; IMP mutant phenotype; ISO sequence orthology; ISS sequence or structural similarity

Genes annotated directly (5):
- Elane (elastase, neutrophil expressed): involved in, ISS; IEA; ISO
- Mpo (myeloperoxidase): involved in, ISS; IEA; ISO
- Myd88 (myeloid differentiation primary response gene 88): acts upstream of or within, IGI with Scnn1b (part of inflammatory response) PMID:22419116
- Pcyox1l (prenylcysteine oxidase 1 like): involved in, IMP PMID:37179332
- Scnn1b (sodium channel, nonvoltage-gated 1 beta): acts upstream of or within, IDA (part of inflammatory response) PMID:22419116; IGI with Myd88 (part of inflammatory response) PMID:22419116

Further genes annotated to more specific terms (8):
- Trem1 (triggering receptor expressed on myeloid cells 1)
- Ncf1 (neutrophil cytosolic factor 1)
- Trem3 (triggering receptor expressed on myeloid cells 3)
- Ctsg (cathepsin G)
- Dao (D-amino acid oxidase)
- Nlrp6 (NLR family, pyrin domain containing 6)
- F2 (coagulation factor II)
- Tusc2 (tumor suppressor 2, mitochondrial calcium regulator)

GO term: neutrophil-mediated killing of bacterium
The directed killing of a bacterium by a neutrophil.
Identifier: GO:0070944
Synonyms: neutrophil mediated killing of bacterium
Parent terms: is a neutrophil-mediated killing of symbiont cell; part of defense response to bacterium
Child terms with annotated genes: neutrophil-mediated killing of gram-negative bacterium (6); neutrophil-mediated killing of gram-positive bacterium (3)
